Organism: Xenopus laevis
Source: Alliance of Genome Resources disease annotations
Evidence codes: IEA electronic annotation

Associated genes (40):
- pdgfb.S (platelet derived growth factor subunit B S homeolog): marker via orthology, IEA based on PDGFB (Hsa)
- alpi.L (alkaline phosphatase, intestinal, gene 1 L homeolog): implicated via orthology, IEA based on ALPI (Hsa)
- hspa5.S (heat shock protein family A (Hsp70) member 5 S homeolog): marker via orthology, IEA based on HSPA5 (Hsa)
- crp.2.L (C-reactive protein, pentraxin-related, gene 2 L homeolog): implicated via orthology, IEA based on CRP (Hsa)
- vegfa.L (vascular endothelial growth factor A L homeolog): marker via orthology, IEA based on VEGFA (Hsa)
- crp.4.L (C-reactive protein, pentraxin-related, gene 4 L homeolog): implicated via orthology, IEA based on CRP (Hsa)
- il21r.S (interleukin 21 receptor S homeolog): marker via orthology, IEA based on IL21R (Hsa)
- tpmt.L (thiopurine S-methyltransferase L homeolog): marker via orthology, IEA based on TPMT (Hsa)
- igf2.S (insulin like growth factor 2 S homeolog): marker via orthology, IEA based on IGF2 (Hsa)
- fgf23.2.S (fibroblast growth factor 23, gene 2 S homeolog): marker via orthology, IEA based on FGF23 (Hsa)
- igf2.L (insulin like growth factor 2 L homeolog): marker via orthology, IEA based on IGF2 (Hsa)
- tgfb1.S (transforming growth factor beta 1 S homeolog): implicated via orthology, IEA based on TGFB1 (Hsa)
- agt.L (angiotensinogen L homeolog): implicated via orthology, IEA based on AGT (Hsa)
- adipoq.S (adiponectin, C1Q and collagen domain containing S homeolog): marker via orthology, IEA based on ADIPOQ (Hsa)
- mthfr.S (methylenetetrahydrofolate reductase (NAD(P)H) S homeolog): implicated via orthology, IEA based on MTHFR (Hsa)
- pdgfb.L (platelet derived growth factor subunit B L homeolog): marker via orthology, IEA based on PDGFB (Hsa)
- crp.2.S (C-reactive protein, pentraxin-related, gene 2 S homeolog): implicated via orthology, IEA based on CRP (Hsa)
- vegfa.S (vascular endothelial growth factor A S homeolog): marker via orthology, IEA based on VEGFA (Hsa)
- gstt1.L (glutathione S-transferase theta 1 L homeolog): implicated via orthology, IEA based on GSTT1 (Hsa)
- agt.S (angiotensinogen S homeolog): implicated via orthology, IEA based on AGT (Hsa)
- alpi.2.L (alkaline phosphatase, intestinal, gene 2 L homeolog): implicated via orthology, IEA based on ALPI (Hsa)
- crp.L (C-reactive protein, pentraxin-related L homeolog): implicated via orthology, IEA based on CRP (Hsa)
- b2m.S (beta-2-microglobulin S homeolog): implicated via orthology, IEA based on B2M (Hsa)
- il10.L (interleukin 10 L homeolog): implicated via orthology, IEA based on IL10 (Hsa)
- b2m.L (beta-2-microglobulin L homeolog): implicated via orthology, IEA based on B2M (Hsa)
- adipoq.L (adiponectin, C1Q and collagen domain containing L homeolog): marker via orthology, IEA based on ADIPOQ (Hsa)
- fgf23.2.L (fibroblast growth factor 23, gene 2 L homeolog): marker via orthology, IEA based on FGF23 (Hsa)
- il21r.L (interleukin 21 receptor L homeolog): marker via orthology, IEA based on IL21R (Hsa)
- gstm1.S (glutathione S-transferase mu 1 S homeolog): implicated via orthology, IEA based on GSTM1 (Hsa)
- mthfr.L (methylenetetrahydrofolate reductase (NAD(P)H) L homeolog): implicated via orthology, IEA based on MTHFR (Hsa)
- hspa5.L (heat shock protein family A (Hsp70) member 5 L homeolog): marker via orthology, IEA based on HSPA5 (Hsa)
- tgfb1.L (transforming growth factor beta 1 L homeolog): implicated via orthology, IEA based on TGFB1 (Hsa)
- fgf23.L (fibroblast growth factor 23, gene 1 L homeolog): marker via orthology, IEA based on FGF23 (Hsa)
- fgf23.S (fibroblast growth factor 23, gene 1 S homeolog): marker via orthology, IEA based on FGF23 (Hsa)
- npsr1.L (neuropeptide S receptor 1 L homeolog): implicated via orthology, IEA based on NPSR1 (Hsa)
- slc11a1.L (solute carrier family 11 member 1 L homeolog): implicated via orthology, IEA based on SLC11A1 (Hsa)
- il10.S (interleukin 10 S homeolog): implicated via orthology, IEA based on IL10 (Hsa)
- ano6.L (anoctamin 6 L homeolog): implicated via orthology, IEA based on ANO6 (Hsa)
- hpgd.L (15-hydroxyprostaglandin dehydrogenase L homeolog): marker via orthology, IEA based on HPGD (Hsa)
- hpgd.S (15-hydroxyprostaglandin dehydrogenase S homeolog): marker via orthology, IEA based on HPGD (Hsa)

Further genes annotated to more specific terms (111):
acsm3.L, adam17.L, adam17.S, apln.L, apln.S, apoa4.L, apoa4.S, aqp7.L, aqp7.S, arg1.L, atg16l1.L, atg16l1.S, bglap.S, bpi.4.L, brinp3.L, brinp3.S, cd40.L, cd40.S, cdkn1a.L, cdkn1a.S, chrna7.L, chrna7.S, cldn1.L, cldn1.S, col1a1.L,
col1a1.S, col6a3.L, col6a3.S, csf3.L, csf3.S, cxcl8a.L, cxcl8a.S, cxcr3.L, cxcr3.S, cxcr4.L, cxcr4.S, cyp24a1.L, cyp24a1.S, cyp3a5.L, duox2.L, duox2.S, egfr.L, egfr.S, esr2.L, f13a1.L, f13a1.S, f2.L, f2.S, fga.L, fga.S,
fgf10.L, fgf10.S, fgf7.L, fgf7.S, fut2.L, fut2.S, gc.S, gpx1.L, gpx1.S, gpx2.L, gpx2.S, hnmt.L, hnmt.S, hspa4.L, hspa4.S, htra1.L, htra1.S, ifng.L, ifng.S, igf1r.L, igf1r.S, il10ra.L, il10ra.S, il10rb.L, il10rb.S,
il6.L, il6.S, irf5.L, irf5.S, jak2.L, jak2.S, kdr.L, kdr.S, lrrk2.L, mbl2.L, mki67.L, mki67.S, mtrr.L, ocln.L, ocln.S, pbrm1.L, prf1.L, ptger4.L, ptger4.S, ptpn22.L, sell.L, sell.S, selp.L, selp.S, serpina1.L,
serpina1.S, serpine1.L, serpine1.S, slc22a5.L, stat3.L, tnf.L, tnf.S, vip.L, vip.S, vipr1.L, vipr1.S

Disease: inflammatory bowel disease
An intestinal disease characterized by inflammation located in all parts of digestive tract.
Identifier: DOID:0050589
Synonyms: inflammatory bowel diseases
Parent terms: is a gastroenteritis; is a intestinal disease
Child terms with annotated genes: colitis (88); inflammatory bowel disease 10 (2); inflammatory bowel disease 14 (2); inflammatory bowel disease 28 (2); inflammatory bowel disease 25 (2); Crohn's disease (77); Neonatal Inflammatory Skin and Bowel Disease (4)
